nuclear membrane
Candida dubliniensis CD36, Gene Ontology annotations

Either of the lipid bilayers that surround the nucleus and form the nuclear envelope; excludes the intermembrane space.

Identifier: GO:0031965
Parent terms: is a organelle membrane; part of nuclear envelope
Child terms with annotated genes: nuclear inner membrane (1)
Aspect: cellular component
Evidence codes: IEA electronic annotation

Genes annotated directly: located in, IEA (6):
CD36_44840, CD36_86490, KAR2, CD36_03960, CD36_29210, CD36_43590

Further genes annotated to more specific terms (1):
CD36_63130
